chemical compound accumulation: increased (lead(2+))
Saccharomyces cerevisiae S288C, Saccharomyces Genome Database phenotype annotations

Parent terms: is a chemical compound accumulation: increased

Genes whose perturbation gives this phenotype (5):
- BTS1 (farnesyltranstransferase): null, homozygous diploid, systematic mutation set PMID:25773006
- COG1 (Golgi transport complex subunit COG1): null, homozygous diploid, systematic mutation set PMID:25773006
- FYV5 (Fyv5p): null, homozygous diploid, systematic mutation set PMID:25773006
- HIT1 (Hit1p): null, homozygous diploid, systematic mutation set PMID:25773006
- MMS22 (Mms22p): null, homozygous diploid, systematic mutation set PMID:25773006
